Organism: Mus musculus
Source: MSigDB 2026.2.Mm, Mammalian Phenotype Ontology

Members (22):
Atf2, Cacng2, Cdh23, Celsr1, Chd7, Espn, Fign, Jag1, Lhfpl5, Myo15a, Myo6, Myo7a, Otx1, Pou3f4, Psap, Six1, Slc25a13, Tmie, Ttpa, Ush1g, Vangl2, Zeb1

Gene list: MP_HEAD_SHAKING
repetitive movement of the head in the horizontal plane
Exact source: MP:0002730
